Regulator: LYL1 (LYL1 basic helix-loop-helix family member)
Species: Homo sapiens
Database: RegNetwork

Targets (8):
ANGPT2, NFKB1, LMO2, ERG, STMN1, LMO1, TCF3, DRG1
